# SCRT1 (scratch family transcriptional repressor 1)

Organism: Homo sapiens
Source: ChEA3 tissue library, cervix
Content: genes co-expressed with the factor in samples of this tissue

Co-expressed genes (300):
GPT, FBXL6, C1QTNF8, POLRMT, SLC16A3, ABTB2, DUS1L, METRN, SLC33A2, LONP1, PRSS56, EML2, NAPRT, ASPSCR1, VARS1, MYBBP1A, SNAPC4, FBXW9, DUS3L, TRMT1, GPS1, HAGHL, HIP1R, MGAT5B, PIEZO1,
PRR25, TRAF4, LIME1, ICAM5, LRRC14, HSF1, B4GALNT4, E4F1, YDJC, ASPNAT, PCNX3, FZD9, TRMT2A, RHBDL1, N4BP3, SLC2A8, KIFC3, DHX34, HES4, WDR4, GPAA1, TSPAN4, SHARPIN, CAPN10, PRAP1,
TMEM184A, PEX11G, NOL6, KREMEN2, CACTIN, PHB2, ANTKMT, ABHD8, MEIOSIN, HDAC10, PWP2, CASKIN2, RHOT2, DALRD3, CHTF18, FCSK, AJM1, CKB, GCAT, SIRT7, NYX, RFNG, PAXX, RNF123, RPTOR,
NT5C, KATNB1, SHISA8, CCDC78, ABCA7, ART1, UBALD1, ADM5, COMTD1, TSEN54, SGSH, LZTR1, RAB26, PNKP, FASTKD4, PNPLA2, CBARP, THAP7, GLTPD2, FUT7, DNASE1L2, PRMT7, GFUS, EME2, OTOF,
SLC4A2, SLC25A10, RECQL4, SELENOM, ADAT3, KLHL17, TIMM44, MYL5, SCRIB, TELO2, RCE1, PYCR3, DCXR, TEDC2, SKIC2, TBL3, ANKRD9, PGP, MCRIP2, FGFR4, KLHDC4, SLC26A6, NDOR1, GGN, GCN1,
FASTK, CRACR2B, FAAP100, FBXL15, MYADML2, C8G, RP4-583P15.14, DHX30, SLC26A1, ACBD4, DMPK, CTU2, CEP72, ZGLP1, TIGD5, TONSL, DGAT1, CPSF1, ZC3H3, CILP2, TRIM47, SLC7A5P1, GLI4, ZGPAT, ERCC2,
CBX4, AMH, MIIP, PABPN1L, SLC52A2, NFKB2, TMEM161A, TRAF2, C8orf82, ARFGAP1, LRFN4, ALOX12P1, NECAB3, INTS1, ZNF276, NCKAP5L, IFRD2, RSPH6A, GNB1L, CARS2, MRPL38, PKN3, CDCP2, DUSP8, NPDC1,
CDK10, HIC2, TRIM11, ZDHHC8, JMJD4, ZFPM1, CITED4, ZNF707, CLUH, ZNF598, TRAPPC14, RP11-175B9.2, NME3, ATG4D, PC, SLC25A22, NTN3, FSTL3, ZNF213, CLIC3, DAGLA, ANKS3, RAP1GAP2, LRRC45, THOC6,
TEPSIN, INPP5E, ARHGAP39, PROB1, DCAF15, FSCN2, EPOR, POR, MAMDC4, IGSF8, KMT5C, PLEKHG4, LA16C-349E11.1, ADAM11, SLC25A1, PLIN4, IRF2BP1, DXO, YJU2B, TYK2, GPR137, AC009133.22, ARFRP1, GALK1, PITPNM2,
NUBP2, TRIM80P, ATAD3B, CARNS1, TPRA1, ZSCAN10, SH3RF3, TAF1C, MROH6, ATP13A1, SCRN2, EPOP, ZFTRAF1, NOTUM, ABCB8, MAPK8IP3, SMIM1, MAPK12, AMDHD2, MLST8, POLG, ADCK5, AP5B1, PGS1, BRAT1,
PUF60, LRRC8E, CLPTM1L, RP1-169K13.3, TARBP2, CDT1, TRMU, ART5, F12, DVL2, XAB2, SSBP4, SCAP, STK11IP, TAS1R3, C19orf67, PSD, TIMM13, C22orf15, SLC16A11, REPIN1, MPND, MAFA, RP11-313M3.1, OVOL3,
PLA2G6, RUSC2, FBXL9P, PCYT2, TMEM86B, FAM53A, RPUSD1, GPR62, BIN1, GAS2L1, RP11-571M6.15, MOV10, APC2, LA16C-306E5.1, BGLAP, ST6GALNAC4, BRD2, CARD9, PPP1R16A, CIAO3, AARS2, TMPRSS9, BRPF1, STPG3, CSNK1E
